Organism: Homo sapiens
Source: miEAA, GO Annotations indirect mature

microRNAs (79):
- hsa-miR-106b-5p
- hsa-miR-10a-5p
- hsa-miR-10b-5p
- hsa-miR-124-3p
- hsa-miR-125a-5p
- hsa-miR-1296-3p
- hsa-miR-140-5p
- hsa-miR-142-3p
- hsa-miR-153-3p
- hsa-miR-15a-5p
- hsa-miR-15b-5p
- hsa-miR-16-5p
- hsa-miR-17-5p
- hsa-miR-190a-3p
- hsa-miR-193a-3p
- hsa-miR-193b-3p
- hsa-miR-195-5p
- hsa-miR-205-5p
- hsa-miR-20a-5p
- hsa-miR-20b-5p
- hsa-miR-216a-5p
- hsa-miR-2467-3p
- hsa-miR-29b-3p
- hsa-miR-29c-3p
- hsa-miR-3187-3p
- hsa-miR-3190-5p
- hsa-miR-3201
- hsa-miR-335-5p
- hsa-miR-371a-5p
- hsa-miR-371b-5p
- hsa-miR-372-5p
- hsa-miR-373-5p
- hsa-miR-3973
- hsa-miR-424-5p
- hsa-miR-4255
- hsa-miR-4433a-3p
- hsa-miR-4433b-3p
- hsa-miR-4447
- hsa-miR-4472
- hsa-miR-448
- hsa-miR-4481
- hsa-miR-4484
- hsa-miR-452-5p
- hsa-miR-4520-3p
- hsa-miR-4529-5p
- hsa-miR-4676-3p
- hsa-miR-4745-5p
- hsa-miR-4766-5p
- hsa-miR-4791
- hsa-miR-495-5p
- hsa-miR-497-5p
- hsa-miR-500a-3p
- hsa-miR-5011-5p
- hsa-miR-5089-3p
- hsa-miR-519d-3p
- hsa-miR-520d-5p
- hsa-miR-524-5p
- hsa-miR-548an
- hsa-miR-548av-5p
- hsa-miR-548k
- hsa-miR-616-5p
- hsa-miR-6751-5p
- hsa-miR-6752-5p
- hsa-miR-6768-3p
- hsa-miR-6803-5p
- hsa-miR-6835-5p
- hsa-miR-6838-5p
- hsa-miR-6842-5p
- hsa-miR-6847-5p
- hsa-miR-6884-3p
- hsa-miR-7110-5p
- hsa-miR-760
- hsa-miR-8054
- hsa-miR-892b
- hsa-miR-892c-3p
- hsa-miR-922
- hsa-miR-92a-3p
- hsa-miR-93-5p
- hsa-miR-98-5p

microRNA set: laminin-1 complex (GO:0005606)
